Organism: Homo sapiens
Source: Gene Ontology annotations
Aspect: cellular component
Evidence codes: IPI physical interaction

Genes annotated directly (4):
- IL15 (interleukin 15): part of, IPI PMID:23104097
- IL15RA: part of, IPI PMID:23104097
- IL2RB: part of, IPI PMID:23104097
- IL2RG: part of, IPI PMID:23104097

GO term: interleukin-15 receptor complex
A protein complex that binds interleukin-15 (IL-15) and that consists of, at a minimum, an interleukin, an alpha, beta and gamma chain as well as optional additional kinase subunits. The alpha chain is unique to binds IL-15 while it shares the beta chain with the IL-2 receptor and the cytokine receptor common gamma chain with multiple interleukin receptors.
Identifier: GO:1905543
Synonyms: IL-15 receptor complex; IL-15-receptor complex; IL15 receptor complex; IL15-receptor complex; interleukin-15-receptor complex
Parent terms: is a signaling receptor complex
